Disease: retinitis pigmentosa 84
Species: Homo sapiens
Database: Rat Genome Database disease ontology annotations
Description: A retinitis pigmentosa characterized by onset of night blindness between ages 3 and 4 years and complete blindness as early as age 7 that has material basis in homozygous or compound heterozygous mutation in the DHX38 gene on chromosome 16q22.2.
Identifier: DOID:0112141
Synonyms: DHX38-RELATED CONDITION; RP84
Parent terms: is a autosomal recessive disease; is a retinitis pigmentosa
Evidence codes: IAGP association of genotype and phenotype

Genes annotated directly (1):
- DHX38 (DEAH-box helicase 38): IAGP from OMIM; IAGP from ClinVar PMID:24737827; IAGP from ClinVar PMID:25741868; 1 more
